Organism: Dictyostelium discoideum
Source: Gene Ontology annotations
Aspect: molecular function
Evidence codes: IEA electronic annotation

Genes annotated directly (1):
- DDB_G0279137: enables, IEA

GO term: methylenetetrahydrofolate reductase (NADH) activity
Catalysis of the reaction: (6S)-5-methyl-5,6,7,8-tetrahydrofolate + NAD+ = (6R)-5,10-methylene-5,6,7,8-tetrahydrofolate + NADH + H+.
Identifier: GO:0106312
Parent terms: is a methylenetetrahydrofolate reductase [NAD(P)H] activity
